Organism: Danio rerio
Source: Alliance of Genome Resources disease annotations
Evidence codes: IEA electronic annotation

Associated genes (2):
- pcloa (piccolo presynaptic cytomatrix protein a): implicated via orthology, IEA based on PCLO (Hsa)
- pclob (piccolo presynaptic cytomatrix protein b): implicated via orthology, IEA based on PCLO (Hsa)

Disease: pontocerebellar hypoplasia type 3
A pontocerebellar hypoplasia that is characterized by progressive microcephaly, hypotonia, dysmorphic features, profound intellectual disability and seizure, has material basis in autosomal recessive inheritance of mutation in the PCLO gene.
Identifier: DOID:0060272
Synonyms: cerebellar atrophy with progressive microcephaly; CLAM; PCH3; PCH with optic atrophy
Parent terms: is a pontocerebellar hypoplasia
